Transcription factor: MITF (melanocyte inducing transcription factor)
Species: Homo sapiens
Database: ChEA3 tissue library, osteoblast
Content: genes co-expressed with the factor in samples of this tissue

Co-expressed genes (300):
TMT1A, DAPK2, FAM20A, H2BC6, KLF15, SPIDR, ACACB, EEPD1, CCDC69, RGMA, STAT5A, ABCA9, STAT3, ABCA6, KIZ, IL10RB, YPEL4, FAXDC2, STK11, OBSL1, RIN2, KANK2, SLC7A5P2, CROCCP2, AVIL,
SVEP1, TCF4, DRAM1, SCN1A, C1QTNF7, PIK3R1, TGFBR3, RETREG3, HECW1, MLYCD, WHAMMP3, GUSBP4, SHOX, PPL, LRRC25, ACSS1, CYP2T1P, DENND2B, CEBPD, AOX1, PKD1L2, ZBTB16, XPC, CYP27A1, CLDN23,
RHOBTB3, VSIG10, P2RX7, C4BPAP2, MAOA, SLC66A1LP, NATD1, POM121L7P, AKR1C2, PHKG1, CDHR3, HOXA11, CTD-2571E19.3, MAP3K12, CLUHP3, FOXO3, PPARG, EXD3, ORAI3, HOXA10, MTHFR, DPYD, RNF213, TSHZ2, GBP2,
AC008132.13, OR1L4, POM121L3P, GLUL, EVA1C, ABCC9, MYLKP1, PLEKHM2, ITGB8, SERPINB9, ADM, ARAP1, SLC27A1, NR1H3, HEXD, SOD2, DPT, EVC2, H4C8, OBSCN, ACVRL1, CYB5A, ADH5, CFD, STAT2,
ANGPTL2, SLC38A9, RAF1P1, CUL9, PDXK, FBLN1, C1RL, HLA-E, FOXO4, PATJ, CYP7B1, STEAP2, MAGI2, ACSL1, VIT, WHAMM, CSF1, RP11-574F21.3, MIB2, DHRS3, ACTR3C, ATP8B4, NBPF3, CXorf49, CXorf49B,
H2BC5, ACSF3, TBC1D16, CCDC102A, SLC26A6, EFEMP1, AC011295.1, IRS2, AKAP13, GJD3, STOM, EPHX2, KANK1, NBPF9, DMKN, RETREG2, NYNRIN, GPX3, TBC1D8, ARID3A, TNS3, IL1R1, SBNO2, OR6V1, PSMD10P3,
DACT3, MARCHF10, AKR1C3, USP33, PTK2B, GRIA1, IGSF10, RP11-15E1.6, SVIL, BEST1, H2AC6, NINL, CLDN7, RGCC, EIF4B, SESN1, PELI3, KIAA1614, SULT1C2, RUNX1T1, WTIP, PGS1, SOX13, ZNF785, CHD6,
GPR37L1, PRSS59P, KRT8P48, EDNRB, KIF26B, HIP1R, PFN3, CEBPB, SLC9A9, PLCD3, TMTC1, AC010904.1, CTC-457E21.4, OR4C45, ISL2, POM121L1P, IRF2, PISD, PGM5, RP3-461F17.2, RPS10P21, OR52U1P, ARSD, SOX10, DKK1,
IER5L, C12orf76, PDCD7, CSPG4P12, BBC3, PTPRS, ADAM33, ALDH6A1, NFIA, THRA, MCTP2, C1R, HACD4, SSH2, SPATA18, SLC35F6, TRANK1, CUBNP3, RP11-497J7.2, CBX7, APOD, ROR2, CACNB2, LPIN3, RIPOR3,
YPEL3, SYPL2, DNM1P51, TLE1, CFLAR, SLC2A3P2, NOA1, PIK3IP1, CH17-472G23.4, BTN3A1, POM121L9P, HR, CFAP126, IRAK3, LOC100421166, GAA, AFF1, CASP1, PDK4, TFAP4, CHRDL1, RGPD5, PLEKHA5, SRPX, AADACL4,
CHST2, SOD3, H2BC21, TMEM140, FRG1HP, ROM1, ODAD1, BMF, ACSL5, AC009091.1, OR10R2, RP11-113C12.8, RP5-875O13.6, MORN1, CAT, SFT2D2, FMO4, CD302, KLHL22, RASL11A, RP11-28O3.1, ITPKC, AC010980.2, IL6ST, ITPKB,
TAS2R38, RP11-175B9.2, CREBRF, ZNF500, WASHC2A, NFATC4, ACBD4, APBA3, GDPD5, C2orf68, CTD-2132H18.5, AUH, PRKG2, SMARCC2, WEE1, DGAT2, ZNF516, KCNJ2, PLEKHH3, HOXD11, ADCY3, TRIM35, SZT2, DZIP1, TRIM38
